Organism: Homo sapiens
Source: Gene Ontology annotations
Aspect: biological process
Evidence codes: IBA biological aspect of ancestor; IEA electronic annotation; ISS sequence or structural similarity

Genes annotated directly (3):
- DTNBP1 (dystrobrevin binding protein 1): involved in, ISS; IBA
- KIF1B (kinesin family member 1B): involved in, ISS
- TRIM46 (tripartite motif containing 46): involved in, IBA

Genes annotated directly: involved in, ISS; IBA; IEA (5):
AP3B1, AP3B2, AP3D1, BLOC1S3, BLOC1S5

Genes annotated directly: involved in, ISS; IEA (9):
- AP3M1 (adaptor related protein complex 3 subunit mu 1)
- AP3M2 (adaptor related protein complex 3 subunit mu 2)
- AP3S1 (adaptor related protein complex 3 subunit sigma 1)
- AP3S2 (adaptor related protein complex 3 subunit sigma 2)
- BLOC1S1 (biogenesis of lysosomal organelles complex 1 subunit 1)
- BLOC1S2 (biogenesis of lysosomal organelles complex 1 subunit 2)
- BLOC1S4 (biogenesis of lysosomal organelles complex 1 subunit 4)
- BLOC1S6 (biogenesis of lysosomal organelles complex 1 subunit 6)
- SNAPIN (SNAP associated protein)

GO term: anterograde synaptic vesicle transport
The directed movement of synaptic vesicle along axonal microtubules from the cell body to the presynapse.
Identifier: GO:0048490
Synonyms: anterograde axonal transport of synaptic vesicle
Parent terms: is a anterograde axonal transport; is a synaptic vesicle transport along microtubule
